# scg3

Organism: Homo sapiens
Source: Harmonizome dataset GeneRIF Biological Term Annotations
Set type: biological term
Association: gene-biological term associations from literature-supported statements describing functions of genes
Measurement: association by literature curation

secretogranin III. The protein encoded by this gene is a member of the chromogranin/secretogranin family of neuroendocrine secretory proteins. Granins may serve as precursors for biologically active peptides. Some granins have been shown to function as helper proteins in sorting and proteolytic processing of prohormones; however, the function of this protein is unknown. Two transcript variants encoding different isoforms have been found for this gene. [provided by RefSeq, Sep 2009] (NCBI Entrez Gene Database, 29106)

Genes (6):
- SCG3 (secretogranin III)
- FTO (FTO alpha-ketoglutarate dependent dioxygenase)
- E2F1 (E2F transcription factor 1)
- LAMTOR5 (late endosomal/lysosomal adaptor, MAPK and MTOR activator 5)
- MIR509-3 (microRNA 509-3)
- MTMR9 (myotubularin related protein 9)
